amino acid transmembrane transport
Mus musculus, Gene Ontology annotations

The process in which an amino acid is transported across a membrane.

Identifier: GO:0003333
Synonyms: amino acid membrane transport
Parent terms: is a amino acid transport; is a transmembrane transport
Child terms with annotated genes: aspartate transmembrane transport (22); amino acid export across plasma membrane (2); amino acid transmembrane export from vacuole (3); vacuolar amino acid transmembrane transport (2); proline transmembrane transport (10); D-alanine transmembrane transport (1); D-serine transmembrane transport (2); amino acid import across plasma membrane (46); serine import into mitochondrion (3); L-alpha-amino acid transmembrane transport (72); asparagine transmembrane transport (2); glycine import into mitochondrion (1); basic amino acid transmembrane transport (20)
Aspect: biological process
Evidence codes: IBA biological aspect of ancestor; IDA direct assay; IEA electronic annotation; ISO sequence orthology; ISS sequence or structural similarity

Genes annotated directly (7):
- Slc25a45 (solute carrier family 25, member 45): involved in, IDA PMID:41505503; IEA; ISO
- Slc38a2 (solute carrier family 38, member 2): involved in, IBA; IEA; ISO
- Slc38a9 (solute carrier family 38, member 9): involved in, ISS; IBA; IEA; ISO
- Slc6a18 (solute carrier family 6 (neurotransmitter transporter), member 18): acts upstream of or within, IDA (occurs in metanephros) PMID:17167413
- Slc7a12 (solute carrier family 7 (cationic amino acid transporter, y+ system), member 12): involved in, IBA; IEA
- Slc7a13 (solute carrier family 7, (cationic amino acid transporter, y+ system) member 13): involved in, IBA; IEA
- Slc7a5 (solute carrier family 7 (cationic amino acid transporter, y+ system), member 5): involved in, IBA; IEA

Genes annotated directly: involved in, IBA (14):
- Slc38a8 (solute carrier family 38, member 8)
- Slc38a11 (solute carrier family 38, member 11)
- Slc7a9 (solute carrier family 7 (cationic amino acid transporter, y+ system), member 9)
- Slc7a11 (solute carrier family 7 (cationic amino acid transporter, y+ system), member 11)
- Slc36a4 (solute carrier family 36 (proton/amino acid symporter), member 4)
- Slc38a3 (solute carrier family 38, member 3)
- Slc38a1 (solute carrier family 38, member 1)
- Slc38a4 (solute carrier family 38, member 4)
- Slc7a6 (solute carrier family 7 (cationic amino acid transporter, y+ system), member 6)
- Slc38a10 (solute carrier family 38, member 10)
- Slc38a6 (solute carrier family 38, member 6)
- Slc38a7 (solute carrier family 38, member 7)
- Slc7a8 (solute carrier family 7 (cationic amino acid transporter, y+ system), member 8)
- Slc7a7 (solute carrier family 7 (cationic amino acid transporter, y+ system), member 7)

Genes annotated directly: involved in, IEA (6):
AU018091, Slc25a26, Slc6a1, Slc6a11, Slc7a14, Slc7a15

Further genes annotated to more specific terms (79):
Sfxn2, Slc25a12, Slc7a10, Slc6a20a, Ntsr1, Slc11a1, Gfap, Sfxn3, Slc1a2, Psen1, Sfxn1, Slc38a5, Slc1a3, Slc3a2, Slc47a2, Grm1, Slc47a1, Slc6a13, Slc6a20b, Slc1a1, Slc43a2, Slc6a9, Lrrc8e, Slc25a13, Slc7a1,
Slc7a2, Kcnj10, Slc1a5, Lrrc8a, Nat3, Slc36a1, Cln8, Slc25a29, Slc36a2, Prkcd, Slc13a3, Slc25a15, Slc6a6, Slc25a2, Slc1a4, Slc36a3, Slc7a4, Slc22a2, Nfkbie, Ttyh3, Slc3a1, Cln3, Slc15a4, Slc25a22, Lrrc8d,
Slc25a38, Slc6a19, Ttyh1, Tspo2, Ttyh2, Lrrc8b, Slc6a5, Slc1a6, Slc6a14, Slc17a8, Slc1a7, Lrrc8c, Slc17a6, Slc43a1, Slc22a4, Slc25a18, Cltrn, Arl6ip5, Slc6a7, Slc66a1, Grik1, Slc16a2, Tmem44, Ace2, Mfsd12,
Slc17a7, Ucp2, Slc7a3, Epm2a
